Structure: marginal wing cell
Species: Drosophila melanogaster
Database: Alliance of Genome Resources curated wild-type expression
Description: Wing cell (intervein) region between wing vein L1, the costal vein (anterior wing margin) and wing vein L2 (Ferris, 1950; Lindsley and Zimm, 1992).
Identifier: FBbt:00004771
Parent terms: is a wing cell

Genes expressed here (1):
- vg (vestigial): (third instar larval stage, in situ reporter) PMID:7705624; (second instar larval stage, in situ reporter) PMID:7705624
